Transcription factor: CUC1 (AT3G15170)
Species: Arabidopsis thaliana
Database: AGRIS AtRegNet

DAP-seq targets, PMID 27203113 (2761):
AT3G55430, AT4G00467, AT4G19045, AT3G47030, AT4G12617, IQD13, AT5G07850, AT1G13670, AT5G57330, RLK1, AT5G43535, ACS7, ABO5, PnsB5, AT1G13640, NSP4, PHOT1, AT1G57790, AT5G44680, ORP1A, PLDALPHA3, AT3G01190, SHH1, AT4G18540, AT1G06020,
ABCG23, AT2G39490, AT5G62627, AT3G58920, AT2G01900, AT1G27170, AT3G16175, MDHAR, AT1G65810, HRS1, CCP3, AT3G20220, AT2G04540, AT1G53010, DOF1, AT4G20820, AT4G29450, AT5G56390, AT4G10500, AT4G39020, AT3G12830, AT1G11803, AT5G57070, AT5G53260, AT5G60060,
AT5G53570, AT3G27390, FUT4, AT3G05770, AT5G24570, BBX21, AT1G61600, AT5G65207, GLIP6, AT2G17477, MEB2, PMDH1, AT3G19320, PDE247, AT3G42886, AT2G27410, AT2G01275, SIM, AT5G43520, IPK1, AT2G43960, AT4G15590, AT4G21890, AT5G22180, AT1G67855,
ATPXG2, AT2G43230, AT4G39140, WRKY61, AT5G04267, AT1G80960, AT1G22570, AT5G23970, AT1G30935, AT5G16100, WRKY59, AT3G45330, AT5G39785, SHP1, AT1G33930, AT1G28660, AT1G62690, AT1G50070, AT3G19460, FUS3, AT2G37670, AT5G14980, AT1G25240, CYP89A2, MIOX2,
AT5G10590, AT4G02650, AT5G38940, AT4G18250, AT2G34000, AT3G42800, AT2G33430, AT1G60520, AT5G52780, AT3G56080, AT2G43180, AT1G71360, SPL15, ACR3, AT3G06390, TRM28, AT2G38390, OCT1, AT1G42450, AT1G29715, AT2G34610, AT4G34220, AT3G26782, AT5G17600, AT1G49390,
AT3G21680, AT3G11385, CYP71B21, AT4G21770, AT1G49470, AT1G27710, AT5G58660, AT3G51670, AT5G66260, CAX4, AT5G46530, TDX, AT4G17713, MIPS1, TT4, AT3G13228, RLP9, AT2G33300, AT5G45120, AT5G52480, AT5G25420, AT2G01580, CRK32, CRK13, AT5G14700,
AT2G24700, AT3G20360, ARI14, GRXS13, STY2, GDI, WRKY75, GA1, AT1G62870, NPH3, AT1G23030, AT1G70470, LCR54, AT5G16720, AT1G57565, AT3G11300, AT1G28700, emb2076, AT5G44060, LOX6, AT1G54230, AT3G24260, AT5G13940, HO4, AT1G03720,
AT1G34575, TIP5;1, AT2G19210, AT2G42520, AT3G44970, AT2G17170, HB-7, AT1G57580, AT5G43870, AT5G60080, AT5G02025, AT4G02465, CIPK20, AT5G41800, hemb2, AT2G25910, AT5G46060, UGE2, AT4G28740, AT5G32072, AT4G14530, AT3G44605, AT5G15120, AT5G60700, DOX1,
AT3G21320, IOS1, AT5G28190, AT4G33080, AT3G29725, CAD5, AT2G29040, CIPK21, AT3G55890, LPR2, AT2G20910, AT2G15760, eIF6B, AT1G53330, AT4G04260, AT4G30872, LCV3, AT3G53065, EXPA17, CDKC;1, AT3G28590, AT5G52490, AT5G25440, MC8, TBL3,
AT1G68780, AT4G11745, AT3G33070, SRO4, BGLU47, AT4G10660, AT3G46990, NRT1.7, AT5G26150, RMA1, AT5G18910, AT1G29020, CRD1, IAGLU, AT1G13630, AT1G19715, CYP71B7, TTA1, AT4G16745, AT3G54410, ACHT3, AT2G26750, AT1G18390, ABCB14, AT1G76940,
TPS3, AT2G46170, AT5G53700, AT5G11820, MYB74, SRC2, AT3G43710, AT3G49305, AT1G23037, AT5G51320, AT5G05880, ARD3, PMI1, AT3G05400, AT1G69630, SHB1, LCR43, AT4G06479, AT1G31093, AT5G59540, RIP2, AT3G58877, CYP86C2, AT1G05700, PAB1,
AT1G49350, MYB72, AT1G55550, AT5G22310, AT4G07516, HHP1, AT3G54802, AT2G03980, AGP3, AL7, YKT61, CRF2, AT1G51810, FTSH6, AT1G01453, AT4G01960, AT5G04690, AT2G17060, OFP3, AT1G03010, AT4G14370, APX5, EXPA9, BBX9, AT5G60070,
AT5G56850, EMB2758, AT5G44760, AT4G22900, SUS3, AT4G05595, IQD26, CYP78A10, RBP1, IAA29, NADK1, AT1G34545, PHT1;4, WRKY29, ALPHA-SNAP1, PAL3, ABCB2, LOG8, NAC007, AT2G16960, ChiC, AT4G24160, AT5G11070, AT1G51900, AT4G27570,
AT5G27510, AT4G01130, AT1G43665, AT4G11170, AT1G70820, CVL1, DSEL, SYP31, AT1G65483, ACT12, AT4G26095, AT5G10340, AT2G27130, AT5G38210, AT5G23180, AT5G47530, AT1G63170, AT4G02090, AT1G58120, FAF1, AT5G59600, AT3G21040, AT2G01023, AT3G32050, AT4G06494,
AT2G42460, AT2G43610, AT5G61750, TUA4, AT2G35615, AT3G18670, AT1G32390, AGT, AT3G17110, EXPA1, AT1G61430, AT1G30250, AT1G27270, AT4G31470, PAP25, AT2G34820, AT4G21437, AT1G63350, AT5G01734, MYB83, AT5G19870, AT1G49750, COPT3, STP6, AT4G23580,
AT3G44400, AT3G23870, AT1G03440, SEOR1, AT3G46870, PUM14, IP5PII, AT2G02770, AT3G23420, AT1G61060, AT5G04000, AT2G08986, AT1G27050, AT3G59170, ABAP1, MKK10, AT5G06270, IDL3, CYP71B37, GDI1, KAC2, AT4G16200, AT4G19110, AT4G18340, BGLU3,
AT2G45910, CPK19, MBD7, AT1G33440, AT2G26450, CYP714A2, AT3G03880, AT3G18950, AT1G31300, TPS21, AT4G24140, AT2G43745, GH9C2, AT3G15040, ATG8H, AT3G48346, AT1G43030, AT1G21140, GSO1, AT1G79620, AT2G39782, AT1G78010, AT2G46140, CSLB01, CYP71B26,
AT1G70750, UGT74F2, AT2G36700, AT2G42450, AT3G61300, AT1G13200, CRF9, AT5G04810, AT4G21970, TZP, AT3G23770, CAB2, AT3G16180, MGL, AT4G23030, SK5, AT2G23060, AT4G00870, MEB1, AT2G30550, MIR406, AT3G20270, AT5G65040, TT12, ABCG8,
AT2G40450, AT5G57510, AT5G24790, AT4G31630, BGLU5, AT3G05600, AT1G52370, AT2G36690, AT5G13130, CESA1, ABCG38, AT3G19800, AT1G36880, AT3G45480, AT4G10530, AT5G38383, AT3G15115, AT2G29780, AT4G31080, AT2G28770, ABCA5, RLP7, ATL63, AT1G19390, AT5G63710,
AT4G18930, AT3G45577, CRK38, AT3G25610, AT1G19230, AT4G21640, AT5G37140, BAP2, MC5, AT1G12870, AT5G05050, AT2G40925, SKP2B, AT1G68280, AT3G59710, AT2G40990, AT3G29153, GLK2, TPPG, AT3G58250, RH8, AT1G76800, AT4G29030, AT5G48205, AT1G02630,
KAS III, UGT76B1, RLP21, AT5G37450, AT5G11730, AT3G05470, PSK2, CYP71B10, AT1G12850, AT3G62570, SDP6, SGF29b, AT1G37113, AT3G11280, AT1G65170, AT4G32510, AT2G26680, INO80, AT1G67856, DLAH, TLP-3, LBD29, AT1G22660, AT3G15518, AT4G19980,
MAKR4, MYB112, MYB19, AT3G20980, CHX14, AT2G38790, XIP1, AT1G50280, RCI2A, AT5G06330, AT5G62970, AT5G08270, AT2G44255, MIR169b, AT5G09570, COBL10, AT3G17520, OTP51, CCP1, AT1G31450, AT4G16640, AT4G10060, AT1G29640, AT3G23460, AT3G54390,
AT1G37210, AT2G17010, AT3G01319, AT1G74820, LACS2, AT2G19910, AT1G26380, CYP71B38, MRLK, AT4G18090, AT1G28610, GSTU23, AT5G67540, emb2444, ZF2, AT2G26695, PTAC16, CLE9, AFP3, AT1G26730, AT3G07620, CSLG2, AT2G28270, LCR40, AT1G35350,
AT2G34380, AT3G11773, AT5G41780, VEL2, AT2G33190, ESP, NRPD1A, BIM2, AT1G66990, HSP90.1, ROPGEF9, AT5G49525, AT1G14710, scpl46, AT3G13010, AT5G58820, AT5G26250, AT4G30790, AT2G38240, RBK1, BHLH101, GATA9, PLL2, AT2G36650, AT2G23450,
ATL1F, PBP1, AT5G45850, AT5G52882, AT4G24480, AT5G28050, PPOX, AT5G22470, GATA23, AT3G50295, AT1G11070, AT5G05025, AGAL2, AT3G19230, AT5G56880, AT1G04970, AT1G06265, SBT4.13, AT1G60160, RTFL18, SCRL23, AT5G24180, AT1G03610, AT1G66110, MYB79,
AT1G62170, AT5G04390, AT3G62650, AT4G08657, AT2G28690, AT3G42430, CYP71B34, AGL82, AT3G44840, AT1G01240, NSH4, AT2G47670, AT3G53940, AT3G24460, AT1G20500, JP630, scpl36, AT1G48070, AT5G53490, AT2G26490, AT4G08098, AT2G37910, BT4, AT2G18370, AT2G18140,
UCC2, AT2G33180, AT4G12065, AT4G15450, NAC045, BLH4, AT3G22440, AT4G17990, XTH24, AT5G55420, GGT3, CRK18, AT4G18255, AT5G62150, TH8, AT5G01070, AT3G13686, AT4G30650, MRH1, AT5G26617, AT1G34520, AT3G05130, OTP87, AT5G17720, AT2G28090,
PAO2, AT4G19460, AT1G30910, AT4G05310, AT5G59130, AT3G04330, AT3G23530, AT4G22545, AT1G30750, RBL4, AT5G49280, AT3G57790, AT3G12540, AT1G16560, CP1, CYP707A1, AT2G18193, AT4G20080, EDA31, AT5G02180, NAC070, hemf2, GH9C3, GH9B18, XLG1,
AT3G49070, NAC083, AT3G43750, AT5G46010, AT5G02090, AT1G23150, ABCG4, KCS6, AT2G45300, AT5G37442, AT4G01000, APS2, AT1G20520, AUX1, PAP28, MBD3, CYP96A10, OFP7, AT4G36390, AT5G22080, AT1G34490, SAUR20, AT5G14602, CYP71B9, AT3G46770,
BHLH100, SOS3, AT3G15770, ZFN2, AT4G00840, GATA4, PUP3, ATDUF1, AT5G28637, AT3G04200, RGLG2, C4H, AT3G21590, AT1G69910, AT1G51860, AGP1, SK13, AT5G24890, AT1G05770, RIP5, SRF5, ROPGEF4, PA2, AT2G29220, AT5G01090,
AT5G52420, AR781, AT1G46840, AT5G26080, AT1G30945, AT4G25235, AT5G06470, AT5G53420, AT4G17080, AT2G12340, AT2G19220, AT2G02835, BBX12, AT1G26390, ALDH3H1, AT4G17210, BEE2, AT1G10417, OVA6, AT1G16770, AT4G19520, AT2G38646, AT5G21110, CYP708A1, RD21A,
AT1G60010, AT3G58240, HPT1, AtMYB103, AT3G48790, AT5G42203, AT4G15970, AT1G58040, AT5G31821, RRP4, PER64, GUT15, PDLP4, D27, AT3G63320, PDF2, AT3G33058, PWD, RWA4, RALF23, AT1G29080, UGT76C1, SDG21, AT1G62320, CRF11,
AT4G38940, AT2G20360, AT4G27190, CYP94B2, CYP709B1, AT3G24240, PETE1, AT1G33925, AT5G52355, SBP3, AT4G16810, CYP76C3, AT4G26770, AT1G19540, AT5G50290, MYB40, AT4G34480, AT5G66950, HDG7, AT5G51920, AT2G31370, UBP3, RTFL6, GONST5, emb2731,
AT5G49120, AT1G61575, PRA8, GME, AT5G61350, MYB98, AT3G25290, AT5G64190, AT4G02320, PMT6, AT4G21650, AT4G08750, AT5G12300, PP2-A8, CBF1, AT1G55604, AT5G15570, AT3G57840, SBT4.12, AT4G03827, AT1G58122, SVL5, AT2G34890, AT1G78940, RAN1,
AT1G56040, SK21, AT5G04730, AT4G28460, AT2G36040, UBC10, AT3G43540, AT4G35360, NDF5, CIL, ALD1, GSTF7, bHLH071, AT2G19825, BGLU7, AT3G45810, AT2G44360, AT5G14990, AT3G62529, AT4G35540, AT5G45840, PTAC13, Iqd4, AT4G05632, AT5G06520,
AT3G54800, AT4G25070, AT3G07830, SGR2, AT2G18860, AT4G09450, CLPP4, KOR2, EDA12, CYP76C2, AT1G11860, AT2G29870, CNGC15, AT3G59840, AT1G53543, AT5G27230, AT3G01880, AT4G14743, AT3G45220, AT5G52450, AT5G31770, AT4G16540, AT3G09550, GEA6, TIP1;3,
AT4G06700, GAD5, DJ1A, AT1G19200, PDH-E1 ALPHA, AT5G25320, AT5G67411, AT3G47342, FLA21, AGL23, AT2G40116, AT2G18540, AT1G49450, CYP81D11, AT4G33150, AT5G02640, AT1G63100, AGP5, GXM2, AT3G49832, KCS1, AT5G15190, AT4G14480, CER7, EMB1467,
ABCB9, FRB1, NSH5, AT2G03810, AT4G27810, AT2G28590, SUE4, AT5G37490, HDG11, LCR11, AT3G14452, AT4G09130, HB2, AT1G32470, NEK4, AT1G31319, AT3G51410, CA2, AT3G10680, AT1G49900, emb2204, AT5G43420, ALPHA DOX2, AT1G70380, AT3G48760,
CIPK19, AT2G34740, AT2G29010, AT4G00920, AT3G49440, AT4G00872, AT5G02460, AT4G07720, RIC3, CYP710A3, AT3G01322, ADF9, AGP27, AT3G60270, AT5G63690, UGT84A3, AT4G18630, AT1G26640, ABCC10, PLL3, AT4G35670, CYSA, FRUCT5, AT1G54010, TAT7,
AT5G34846, PGP10, AT1G13755, NDB3, AT2G30560, AT5G58830, AT5G54400, AT5G61720, TPS10, UXS3, AT5G65166, PHI-1, AT4G07800, AGO7, AT5G35926, AT5G36270, AT3G10910, TPR14, AT3G01085, BPS3, EMS1, MYB17, AT5G24430, AT3G13610, AT2G16890,
AT3G33055, AT5G59110, AT5G40680, Cand2, THH1, AT3G22410, AT1G05675, EMB2107, AT5G36210, ABCB17, ILL5, AT1G64020, AT5G61560, AT3G14830, CRF7, AT4G29710, AT3G59260, GSTU14, COL5, GDH1, AT5G54010, AT3G13430, RK2, CYP94D1, RPS4,
AAE12, BCAT-1, AT1G33700, ACS2, CSLG1, AT1G05020, CAD9, AT2G19920, AT1G04501, AGP12, AT5G62240, BGAL14, AT1G01150, AT3G25640, MCA2, AT2G15830, AT1G62290, ACS, CKI1, ISA1, NSH3, AT3G25600, AT4G30050, AT1G49032, LSH9,
AT2G24550, AKN2, AT4G06708, AT4G15610, AT5G20700, G3Pp2, AT1G36070, AT1G29100, AT4G08610, AT2G29250, MYB96, ROPGEF11, AT1G66090, AT4G05430, AT3G61680, AT1G08790, ARI12, AT3G45390, AT5G26100, WAK3, AT1G28685, MSH1, RD19, AT4G14060, UCN,
AT2G16595, MAA3, AT4G05265, GRF2, AT5G39460, BRL2, AT1G59725, DGK4, AT3G59240, AT3G12420, ATBETAFRUCT4, AT1G14730, KNAT4, PAP14, AT4G20040, AT5G62730, SBE2.2, DAA1, AT2G13116, FH3, AT4G15740, AT2G19410, AT1G31690, MSRB5, NET1C,
ATCSLA15, PP2C5, AT5G18090, SLAH2, NAC094, AT1G43010, AT5G57700, AT3G18900, AT2G37820, AT1G24485, AT4G18110, CHX27, DGR1, HEMA2, AT4G35680, CWINV5, AT3G23175, GH9B5, AT3G47180, ABCI9, AT5G31804, PRK5, AT5G50190, AT4G19360, SCPL32,
NIK2, AT5G51260, CYP83B1, AT1G55880, AT1G48400, VPS28-1, ABCG42, AT1G66430, MRH6, AT3G01490, PHT3;2, AT1G04670, AT5G62865, AT2G39850, AT4G00300, AT3G04150, AT3G44005, AT1G17010, AT2G35945, RAB8C, CPK5, AT4G29310, AT2G34360, TBL2, NAC016,
MYB49, AT1G66920, AT2G13460, AT1G19010, AT4G36610, RR20, AT3G29800, AT2G38410, UF3GT, AT5G03330, PDE337, AT5G44690, AT3G49510, AT1G30860, AOX1B, AT3G44760, SPL9, AT5G39470, AT5G47818, AT5G04780, CEP1, cdc2cAt, AT3G56360, RBP47B, AT4G00236,
AT5G60090, AT1G80831, ABCG33, MYB16, AT3G21570, AT3G58020, AT1G28260, AT5G61620, AT4G32080, AT2G28080, QWRF4, AT5G44360, AT3G60560, AT3G17850, RIP4, ACS9, AT5G65130, AT1G76370, AT3G56600, PUB23, AT2G03500, AT2G17845, AT2G22650, AT5G13810, AT2G28490,
PLP4, AT1G42980, MIR397a, Cand8, AT1G73340, HKL3, AT3G25570, IKU2, WRKY27, AT3G23880, AT5G43590, AT2G41170, AT5G02170, AT2G16710, NRT1.6, AT1G29010, AT4G28780, DEG2, AT4G04972, AT5G03750, AT1G23910, AT5G24879, AT3G50290, AT3G10470, AT5G11980,
UGT71B8, WRKY71, AT4G03290, p24delta5, NIT2, AT2G23755, AT3G04525, AT5G38710, TBL11, AT1G23250, AT1G19835, AT1G51410, CAT7, ERD3, AT1G04350, AT1G69580, AT4G37710, AT1G28040, AT4G10820, AT1G28000, DPE1, AT1G66820, AT3G05460, RGL3, AT1G28020,
SYTD, ADAP, AT4G17830, AT2G03200, PAP1, BAT1, AT1G28720, CBL9, AT1G14780, AT5G67460, AT5G59105, AT2G17460, PPH, AT5G63410, AT1G21350, AT5G48510, AT5G35575, ESM1, RXF26, TIP4;1, AT4G36520, D6PK, AT1G50050, PUM7, CSLA02,
PP2-A12, CYP38, HMT-1, p24beta2, AT1G01130, ERL1, ABCA4, AT3G24230, AT2G32050, AT5G27140, BETA-OHASE 1, CYP86A1, CHX10, AT1G26800, AT5G22760, AT1G72460, AT5G37650, RAN4, AT2G17760, AT5G54210, NYC1, BSK11, AT5G05280, SGR9, AT1G05990,
AT5G44416, AT4G17470, AT4G00895, AT1G70200, AT4G37530, PGSIP3, AT3G25795, AT2G22795, LHT7, PERK14, AT1G43781, AT1G60783, PUM9, MYB61, AT3G55600, AT1G64270, AT3G10820, AT5G09560, GSL09, PP2-B5, WRKY6, AT5G61290, CYP81G1, AT4G10860, RBCS1A,
OCT5, RDR1, AT5G46490, AT3G14380, AT3G47660, CHX9, AT1G61880, NAC3, AT3G41761, AT3G30790, GID1C, AT3G62070, AT1G52210, AT4G17660, AT1G36220, GlcNAc1pUT1, AT4G18425, AT5G53030, AT3G47330, SEC3B, AT5G54130, AT3G22436, PUP6, APK2A, AT4G33830,
AT1G31530, APA1, AT3G51190, AT1G53660, AT1G06340, AT1G62520, CEN2, DES-1-LIKE, AT5G53635, AT4G16935, GOA, AT5G19170, AT2G45750, AT1G53625, IAA2, AT3G21781, MEE8, AT3G55550, CRK12, EDA6, AT1G08315, AT4G19633, AT2G42860, AT5G43390, AT1G26400,
AGB1, AT3G53490, AT2G25380, PTR5, AT3G60238, YSL2, AT3G46890, CDS5, AT2G29620, ARF6, AT3G46360, AT1G20360, AT3G30841, VSR7, CCD8, TGA10, AGF1, TBL26, AT2G16505, AT1G17345, AT3G58820, CEL3, APT5, AT5G32975, AT2G37130,
AT1G10340, CYP83A1, AT3G13825, AT2G16380, AT3G10912, AT1G64065, AT2G16760, AT4G05494, AT5G28690, DREB2B, AT1G04425, IDD2, CHX11, AT4G24015, DML2, AT5G39863, AT3G57950, AT4G24780, SULTR1;3, ALDH2B4, AT1G09680, CYP76C1, AT4G36430, AMT1;4, TPX2,
AT3G28193, AT4G31020, AT1G02540, NAC1, AT3G58210, AT5G04680, AT1G34050, AT3G28560, AT5G51930, SAUR19, MYB68, AT1G43666, AT5G39000, AT1G32160, AHL1, KNU, MYB39, AT2G34030, AT1G30050, AT5G13380, EXO70H5, AT5G59100, BAM6, AT4G09120, SEC15A,
PLDBETA2, AT3G16350, AT3G15960, AT1G69840, AT5G40590, AT4G16155, AT3G60328, AT5G64250, AT3G51325, AT3G61500, CYP81D4, AT3G46710, AT1G15670, AT1G72590, AT1G79480, AT3G28923, AT3G60710, SNL2, MUM2, UGT74E2, AT5G53680, AT5G38386, AT1G32910, ACOS5, AT4G19720,
AT5G18130, AT2G03740, AT5G16410, CMPG1, AT1G51802, AT5G38344, AGL83, AIG1, AT1G56400, AT1G75090, NMT1, AT5G09770, AT3G50300, HSFA6A, MDP40, AT3G58310, AT1G23510, AT4G23740, CLE42, AT5G28295, AT1G32700, AT5G42490, iqd2, NPQ4, CYP78A8,
AT1G48870, AT5G25102, AT2G35585, AT3G47400, NIC3, CYP71B27, AT4G08053, AT4G10507, AT5G62065, AT5G21950, AT2G42480, AT4G00600, AT1G49050, AT5G36230, LAG13, CYP86A8, AT5G47150, OBP4, AT1G68620, AT3G24093, AT3G46070, AT2G42900, PDK1, AT5G54300, DRP4A,
AT1G33880, AT5G38100, Hrd1A, AT3G10320, PIF4, AT2G04810, KCS19, TMN6, CNGC16, PSAG, YSL7, AT3G19615, AT1G16760, AT5G04700, WOX2, AT4G25090, AT5G38393, AT5G11620, AT1G35610, PORB, AT4G25330, AT1G16905, AT4G22592, AT2G33090, AT1G23149,
AT5G53820, AT3G61720, AT3G13700, AT4G10490, scpl48, AT1G75800, TAF11, AT1G09390, AT3G06640, PRA1.F1, PUM22, HR4, AT3G23360, AT2G26030, AT1G76010, EMB2799, ATM, CLE16, BCS1, AT2G29970, NAKR1, AT1G77655, AT5G37220, NAT7, SEF,
AT3G06880, AT5G31122, AT1G17620, ACS8, AT1G30190, AT1G41760, GIP1, AT3G14855, IQD19, AT3G59640, AT2G25605, AT1G08890, AT1G55030, DWF4, AT1G27930, AT5G66080, ZF1, AT5G44345, MES17, ACS5, MEE66, AT2G24130, UGD2, AT3G28925, MLO13,
AT5G35340, AT4G20200, HDG4, YSL1, PAP7, cPT9, GER1, HAL3A, GGP3, AT3G59340, BLH8, LOX5, APX3, AT5G41401, CYP96A7, AT3G50230, AT2G20030, GPAT1, AT3G54000, UMAMIT8, AT3G15350, AT4G37420, AT5G01150, UCL1, BPS1,
AT2G18570, AT1G75550, AT3G51220, IRX1, AT3G01410, RK3, AT5G11990, AT4G12160, YLS5, AT4G10360, AT3G02670, AT2G43700, AT3G43180, AT1G47530, AT1G72620, CPK18, AT3G25572, CTF2B, AT4G05240, AT5G41530, ABCA8, AT1G51440, AT1G03660, ABCD1, AT5G44960,
AT2G06770, RLP49, AT2G21080, AT5G54700, CLC-A, AT4G04980, AT5G17580, AT3G20200, AT5G60260, cwINV6, AT5G48740, FTIP1, AT5G25400, AT1G29320, AT3G56350, AT4G20800, ABCG18, AT2G29280, AT3G27860, AT3G62260, AT3G28610, AT1G38430, AT3G04997, MP, AT1G56710,
STY1, AT1G76892, AT4G10070, AT2G34240, DOF6, AT4G27052, BZO1, AT3G14710, AT2G41415, AT2G16230, PMZ, SOB5, AT1G50630, IDL4, CYT1, AT1G34530, AT1G56030, AT3G45310, LCR49, AT3G50280, AT1G71000, AT2G04050, U6-29, AT3G21710, ATPP2-B3,
YY1, AT4G06548, AT4G31620, AT3G56280, BLH11, GH9B16, AT4G32785, AT4G09870, AT5G22550, AT4G33860, CPK14, AT5G62900, AT3G02100, CUC3, HS1, AT2G14500, AT5G60010, AT5G04980, AT1G50870, AT3G33163, AT4G11040, MYB101, AT5G48710, AT5G48690, EXO70H3,
AT5G53110, AT1G01390, AT2G29370, AT5G28620, AT1G53430, ABCG11, DMR6, AT1G21529, LCR34, AT2G11190, AT5G61390, PERK11, AT2G44020, HSFA9, AT2G29360, IDD4, AT5G55056, AT5G55150, AT1G26680, AT5G52690, AT4G03200, PLP6, LCR56, XTH21, UGT76D1,
AT5G56520, NAC010, AT4G00780, AT4G14240, CYP96A4, AT5G43175, AT5G49770, AT3G45253, AT4G09300, AT5G23920, HA6, KT5, AT2G33855, AT1G57610, AT1G65140, AT3G21338, AT5G14840, AT2G14535, AT1G59550, AT4G36770, AT4G11300, BCA3, AT5G40810, AT3G09330, AT5G37320,
4CL5, ABCB7, AT3G19610, CDEF1, MYB48, FOLB2, ACYB-2, AT3G42890, FAR1, AT5G67350, AT1G74360, AT3G05165, AT5G24010, TRXF2, AT5G56975, AT4G17670, AT1G48250, LQY1, RIP3, AT5G35660, TOP1BETA, AT1G69572, AT2G43880, AT1G51790, AT1G75530,
sks14, ZFP4, AT5G62820, CHX12, YUC3, RALFL33, AT4G13860, MIR822, AT3G23740, AT1G77770, PLDP2, AT1G73760, AT3G03440, AT5MAT, GLTP1, AT4G37180, ABCG19, CRK37, AT4G36052, DBR1, UGT73D1, AT1G11410, AT4G04170, MAP2B, AT2G02900,
AT4G28800, LATE, AT3G49051, RAT5, AP4.3A, WAG2, EMB1923, AT1G35420, AT4G10955, AT4G08160, AT2G29930, NHL1, AT4G19910, sks8, AT3G07230, TRE1, AT3G10350, AT2G32235, PMT1, SOS2, ATBFRUCT1, HDG10, ACR8, AT5G45275, AT5G05180,
AT3G46240, AT4G32480, BSK2, AT1G27860, AT5G44820, scpl18, AT3G02650, AT3G16510, AT3G15490, HSD5, PMSR4, MYB107, TBL22, AT3G30714, AT4G28430, AT4G37705, AT4G19370, AT2G21300, AT5G42850, MGP4, AT2G45840, OFP14, GAE6, AT5G26130, OPT5,
AT4G35025, AT5G60710, UGT84A4, ABCG29, IBR1, AT5G63130, RHS12, AT1G14200, AT4G08510, AT2G48030, CYP71B33, AT1G29475, AT5G19740, AT1G78820, PMAT2, AT1G49975, AT4G11910, AT1G48060, CCD7, AT2G44380, AT5G64790, AT1G26620, IAA9, AT2G19460, AT5G44894,
AT3G45790, AT4G34380, AT1G16515, AT1G30755, AT3G43220, AT1G11160, AT4G36700, AT1G21400, AT3G60110, AT1G13310, AT1G18191, GATL10, ALS3, AT2G15325, AT1G24430, MYB120, AT3G17845, AT2G31550, ICK1, NAC048, NAC047, AT4G40070, AT2G16290, VAG2, ATCHX1,
AT1G11810, AT4G03364, PGR5, AT3G54100, AT1G74530, AT1G36500, AT1G22160, AT5G36125, AT2G44230, HSL1, FAR6, ANNAT4, AT2G43460, AT2G17710, AT1G80150, AT5G37170, AT1G23240, AT5G18640, AT5G49780, AT4G12190, AT3G44960, MES11, AT3G02590, AT1G36110, AT5G66070,
PTEN1, PHB7, RLP31, MIR164c, ALDH3F1, AT1G80540, AT4G14650, AT1G75730, AT1G11520, DIN10, PORA, MEE16, AT2G18721, AT4G04750, AT2G14550, AT5G19630, AT5G49100, AT2G35430, AT3G26010, AT3G11490, ABCG35, BAT5, AT3G58730, FMO GS-OX1, PHE1,
AT4G26040, AT1G65875, AT2G46850, AT1G20740, PP2-B2, AT5G58750, AT2G41780, AT5G28635, scpl33, AT5G26300, AT1G59860, AT4G09965, RTFL8, AT4G28890, PDAT, AT2G44370, AT2G44670, AT1G17744, CYP708A3, AT1G04380, AT2G42990, AT5G59190, AT3G51130, AMY1, ARCK1,
MES9, TIM17-1, AT5G45990, PRK, ARI16, MIR156h, AT5G44660, AT5G11840, AT3G48180, CPK25, AT5G35610, AT5G03795, AT3G11310, AT1G33320, AT3G45850, AT5G11140, KPL, GGT2, AT3G21210, AT1G03740, AT3G28770, AT1G32890, AT1G78400, AT5G25500, EXO70A2,
AT5G22730, RLP20, AT1G73610, AT5G44540, ERF14, AT2G17000, AT1G34100, AT4G35905, AT1G03990, CASP2, FUR1, AT2G44930, MAP65-9, BBX28, AT1G12855, AT1G32090, AT3G06330, AT5G60530, VSR2, CYCA3;3, AT5G34854, AT1G20920, UGE5, AT2G20670, AT5G24940,
UMAMIT29, WRKY48, XGD1, AT1G50210, BR6OX1, PSBR, AT1G15560, AT5G26717, AT5G58840, AT3G28420, AT1G70030, AT1G50120, UGT74F1, ABCG17, CEJ1, FBA2, ASE3, UGT78D3, AT1G66190, AT2G16220, GLR2.9, AT4G30260, AT4G37510, AT1G14450, MIR165b,
AT2G35380, SK42, GAMMA-VPE, AT2G20080, AT3G05327, RLP22, AT1G78990, AIRP1, AT1G52780, AT1G61688, TPPJ, IAA18, AT4G19740, AT4G13110, PUM10, RFC1, AT4G31330, ROPGEF13, CHX17, AT5G43140, AT1G21975, OFP2, GATB, AT1G61460, AT1G69860,
AT1G70120, CYP712A2, AT4G29560, AT2G42550, sks12, AT1G67328, CCL, AT4G08740, AT4G16330, AT5G60520, AT4G12690, AT4G34930, CKL13, AT3G53990, scpl35, NHL25, AT2G44830, RIC5, NIP1;2, MAPKKK17, CRK36, CRK41, AT1G28323, CHAT, TSD2,
AT2G30060, AT1G26410, AT1G24212, AT3G19508, AT1G20790, AT3G44810, TRX5, AT1G10610, AT1G11440, RTFL15, AT5G38310, PGL4, AT5G18850, AT3G32040, AVP1, AT3G49725, AT3G15720, AT5G28310, AT2G02890, AT5G17590, MIF3, AT5G23520, AT4G31680, AT4G11730, AT1G05780,
AT5G37710, AT5G41310, CLE4, AT1G68490, AT3G21937, AT1G03670, ABCC5, PHS1, P5CS2, MYB9, AT1G17160, AT5G67640, AT1G53550, AT3G23510, ACT9, NBP35, AT2G36200, AT5G42010, LACS4, AT2G28580, AT3G14480, AT4G38860, EC1.4, AT1G76290, SCP2,
DCL4, AT4G07950, AT1G21220, AT4G26470, AT5G44310, C2, AT2G13623, AT4G32760, CYP96A3, AT1G55770, AT3G22133, AT1G16180, AT5G38810, AT1G73850, AT3G29618, AT4G39530, AT5G26114, SEU, AT4G35160, AT2G23790, AT5G42505, AT1G68220, AT5G38250, AT1G63530, AT1G32250,
AT3G47050, AT2G34280, AT4G20860, AT4G35655, AT3G28270, AT4G29905, AT3G15330, AT5G53010, AT2G28780, MYB85, AT4G01810, AT1G08040, AT5G54375, AT1G34500, GLR1.1, AT5G61890, MYB305, BG3, BR6OX2, GPAT8, AT1G66130, AT1G60590, PRN, AT1G63220, AT1G68270,
AT1G26790, AGP41, CPI1, AT1G52560, AGL103, NAP, AT1G27260, RKD4, AT3G57710, AT1G14340, AT5G05282, HCF173, MIR164a, AT1G33709, AT2G44390, AT5G38610, FHY1, EIF4G, KLCR2, AT3G41762, AT4G01230, AT2G25200, AT2G42560, CYP710A1, NLA,
AT1G71710, AT1G17860, STP9, AT5G46105, JAG, AT2G27980, WRKY47, AT1G72420, AT3G58450, CSY1, AT4G10700, AT1G43020, BGLU46, AT5G57670, AGL6, A7, AT1G26420, AT2G13080, FH4, NHX6, AT4G23540, EXPA10, AT3G48450, ABCI16, AT5G66790,
AT1G61420, AT3G57958, AT1G54750, SYP125, GL3, SAL2, GFAT, AT1G01180, PSBO2, AT4G15040, MLO9, PGAZAT, AT3G18120, AT1G54640, WIH3, AT5G25430, AT2G21920, AT3G48209, AT3G13980, GT13, AT1G49110, AT5G42050, AT1G10400, B120, SUS6,
CYC1BAT, POLGAMMA1, AT1G16950, AT1G62680, AT5G33441, AT1G12244, AT4G09940, AT2G41150, AT4G04410, AT4G33810, TIP2, AT3G09830, CHX2, DAN1, AT3G50900, AT1G20270, AT3G07250, PERK7, AT3G24100, HTB9, AT3G27965, AT3G42090, AT2G43120, AT3G24250, LCR15,
SQE3, AT5G16360, AT1G06148, FRO3, AT2G16270, AT2G07550, AT2G18330, AT3G63360, AT2G33420, AT1G66210, AT5G48130, AT1G29720, AT5G22850, CAX6, AT4G22066, AT1G34470, SCE1, AT3G63290, AT4G13120, AT2G18780, SWEET2, AT1G33530, AT1G43630, AT1G09370, CBL7,
AGL95, UGT71C2, AT4G38552, ARO1, ABCC14, AT2G34020, PNG1, TPR12, IAA30, AT4G19800, GAE5, AT3G29300, RCA, AT4G28330, OPT8, AT4G07730, GSTF12, AT5G33421, YUC9, AT3G45760, KLCR1, AT5G45085, TPR13, AT1G49280, G18F,
AT2G33160, AT4G11700, AT3G51760, ZIP3, AT3G05320, AT1G34110, LBD38, AT2G07811, AT5G33370, AT3G07070, AT4G12520, AT4G01150, AT1G04800, AT1G07850, AT1G49560, CIPK17, REM22, AT5G61120, AT5G38396, IRX3, SRS5, TOPP8, ATCHX13, AT1G49500, XRN4,
AT4G19820, ATXR6, AT4G14368, AT1G53930, AT1G48598, AT5G44550, AT2G39855, AT3G51870, DAZ2, AT5G45240, AT1G59453, PRXCB, AT2G29430, FLS5, AT5G38390, CYP86C3, MBF1C, AT1G48405, CYP76C5, AT5G48940, AT3G16850, AT5G67550, AT3G11500, MYB6, GNA1,
AT5G40720, TBL20, AT1G78720, AT3G53550, AT3G15240, AT5G11830, WOX10, DIN9, AT2G37660, CalS7, CIPK7, AT1G31550, AT4G10510, MIOX4, PPC1, EC1.3, AT2G32500, BXL2, LOV1, VAMP723, AT3G50180, AT1G69730, AT1G78450, AT1G25400, AT2G23830,
AT1G10090, AT1G53820, PDF1.5, AT1G52700, AT5G57080, AT1G17270, WRKY58, AT1G67340, AT1G77095, LARP6c, AT5G37160, AT1G30320, AT1G62310, SRP2, AT5G18420, CYP78A5, SHT, AT1G60750, AT1G10385, AT2G16050, AT2G30310, CuAO1, ACS11, AT4G13230, AT5G06278,
FRO5, CYP716A2, AT4G19112, SEOa, AT1G64290, AT3G51360, AT5G61570, AT5G03452, AT5G61710, AT1G73580, CPK16, MKK7, AT5G10110, AT1G69030, SERAT1;1, NAC077, sks16, RLP55, SLY2, AT4G10540, CLE10, AT4G19730, LCR72, AT5G07800, RPL18,
AT5G49760, ERO1, AT2G01818, AT4G11950, AT1G66450, AT2G27270, AT5G15110, AT2G40130, EDA5, ABCC12, AT4G25940, AT5G43455, AT3G14760, AT3G14360, AT3G26880, SCL14, AT5G67620, AT4G33230, AT4G22030, LARP1a, BOA, AT4G09090, iqd32, AT5G51110, AT5G65300,
NAP12, PIN1, AT5G01250, AT2G47550, CNGC8, AT2G26240, BOR1, AT1G71015, STP14, OPR2, AT4G24170, RAB7A, OFP17, GALS3, MYB26, TUB8, ORP4A, PIN8, AT1G23390, HMG2, AT4G15630, WOX14, AT3G28570, FRO1, MPK1,
AT2G37150, RALFL19, ECHIA, AT5G18450, GulLO6, BRH1, AT1G30925, PPC4, DEG3, PSD3, AT4G00750, BGL2, ABCB3, AT3G25550, AT3G62380, XIC, AT1G44160, AT1G30282, AT2G29300, AT5G05890, BIP3, BGAL1, AT1G61610, AT1G49180, AT2G20350,
AT1G17780, UMAMIT34, AT2G45290, AT3G41979, G3Pp3, AT4G20190, AT2G34270, HVA22B, RKL1, AT2G16990, MYB117, CYP71B5, AT4G36420, AT1G07190, AT5G16090, AT2G42180, CIB22, IAA10, AT3G50270, AT4G27900, ARG1, AT2G45720, AT1G23200, AT4G01380, CRP4,
AT4G22640, EDF3, BRG1, AT1G48980, PETC, AT1G52660, AT1G64035, AT1G30016, AT1G03620, AT5G35960, AT5G57345, AT3G28780, AT4G22265, AT2G35470, AT1G31720, BPM1, FLS3, LTI78, HA8, AT2G19890, AT3G10526, ERF104, WAG1, TT10, AT1G78030,
AT4G36790, AT4G30400, AT1G73490, FMO GS-OX3, PAP6, AT5G37200, SPPL5, CYP79F1, HIR2, PGSIP4, AT3G45050, TTL1, AT2G16730, AT3G12850, AT3G06280, AT1G28650, DRM1, AT5G03435, AT4G01760, AT5G17980, AT5G37210, AT2G06060, AT1G25300, RWP1, NAC036,
ZF14, AT1G55210, PPDK, AT3G05545, WNK9, CER2, FAF2, AT1G35050, LEC2, AT1G29660, AT3G22961, BAM3, AT1G30710, NAC085, AT2G46494, BOP1, AT5G01320, AT2G23680, AT2G36916, UMAMIT13, NRPE3B, CHX6A, AT3G07570, ABCA3, AT2G16310,
AT4G23510, AT5G49350, NDA2, AT1G61440, AT1G69160, AT3G46800, UCNL, ABCA2, AT1G65560, XTH18, AT1G66830, NUC, AAP3, RHS18, SWEET10, SSL2, C/VIF1, AT5G54040, AT5G44375, AATP1, AT5G38130, AT3G05350, AT4G15430, MYB31, PAP11,
AT1G61050, AT5G54240, AT1G22230, AT1G31780, AT1G70550, AT1G10640, AT1G18960, WRKY23, NAC075, AT4G33890, AT3G63003, CLE1, BAG2, RLP19, IDD5, FAB1B, AT1G30830, AT2G17043, AT3G52350, CYP81D5, FYPP1, AT1G48510, RWA1, AT5G56369, AT3G26460,
GSO2, AT1G75760, CYP96A15, RXF12, AT1G02670, ABCA7, AT5G33285, sks4, AT5G46510, AT3G30705, AT5G27900, GH9B15, PHO1;H1, AT4G08596, ICDH, AT2G23400, AT2G22890, AT3G28510, AT4G05260, CYP71B32, AT2G15740, AT1G76280, SHV2, AT1G49960, AT5G57730,
AT5G60720, AT4G39670, AT1G70390, AT5G52270, AT1G52190, AT3G46170, ANAC087, AT3G42717, RLK, NADP-ME3, ABCE3
